Organism: Homo sapiens
Source: Harmonizome dataset DISEASES Text-mining Gene-Disease Association Evidence Scores
Set type: disease
Association: gene-disease associations from automated text-mining of biomedical literature
Measurement: association by text-mining

Genes (361):
ALK NPM1 TNFRSF8 BCL6 ASRGL1 LYZ TIA1 FGF19 CD68 TPM3 AGAP2 CD8B2 LTK CD5 DACH1 CRNN GZMB NCAM1 FUT4 CD4 TP53 LCK PHYH CD79A PTPRC
BCL2 CDKL3 PROX1 ITGAX PDLIM7 EML4 SH3BGRL3 ADAM3A GRB2 ATIC TFG NUFIP2 PAX5 PTPRB CD22 SCAPER PRF1 RFXANK AKAP17A CD19 RAB35 NR3C1 F8 IRF4 IL2
GPR176 CD7 HOXC6 HYLS1 BCL10 ACP3 PIDD1 DCTD IL2RA REL GAGE12G SMARCAD1 NFE2L3 MMP10 SIRPB1 SFPQ HOXC5 STAT3 HECA UBN1 RBAK PTPRZ1 ZNF652 ACO1 TEK
TMOD1 TRAF1 CASP3 CCND1 SLC35B2 TFRC IPO8 SH2D1A BATF3 CCND3 GUCA1B CD52 NSDHL HOXA3 CD44 MECOM GAGE12F SYCP1 LUZP4 B2M PTN CCNK TNFSF8 CD34 SRC
NBEA MSC FECH DUSP22 CD37 HRAS BAG2 HOXC4 AMPD2 CCL17 MYC B3GAT1 COPB1 ITGB2 JUN LYVE1 TARP PAX2 KNG1 NODAL HBA1 SERPINB9 GIT1 PCNA CDK9
RNASEH2A ULBP3 BRAP FGR ALB KLB PGLS HBA2 BAX PAK2 CSF1R CLTC CEBPB ZKSCAN7 KLF10 POLR2A CTSS TNK2 CTSB FAU CSNK2B MRO TNFAIP2 JAK3 PTPN11
EIF2B5 FOS ITGAL ETS1 MLLT10 ARHGAP35 CD2 UCKL1 BCL3 COPA CCNT1 LDHC UCK1 GAK ITGAM MIR197 NPRL3 GART CD79B CD38 GLO1 TNF SHPK BIN2 GAS6
SGTA CD3G KDM6B MCM6 TRAC CD74 KARS1 XG BCR GAGE1 UCK2 GYPE TCEA1 LGALS1 ERVW-1 VAV2 CSE1L FLT4 NFATC1 CDKN1B HAL POLB H2BC26 AKT1 H2BC18
ULBP2 H2BC9 H2BC1 H2BC5 SHMT2 LPO SPRY2 CENPV NUP153 ARHGDIB MYLK IL13 RNH1 CST3 IFNA21 PTPN12 VAV3 ENO2 MIR191 ARHGAP18 H2BC4 H2BC7 TRIM32 GAGE12I PTPRD
CDA SSX4B SSX4 AURKAIP1 ALPP CDC25A IFNA17 CHAD CDKN2A NFATC2 SEMA4D AXL MLYCD CDC37 SPN ZC3H12D FCGR1A PTH JUNB MSN POU2AF1 PARP1 ITPR1 STARD13 IGHV5-51
IFNA2 HLA-E GLIS2 PATE1 ADD2 ITGAE RAET1E ARG2 ALPG ALPL SELL VWF MNX1 VEGFC CD163 PDPN FOLH1 DSP IGF1R IGFBP3 HSD17B10 CALCOCO2 MYB CSTA CCL1
PANX1 IL5 BOC BLOC1S6 CTSD PNP GSR LIG1 TRIM37 BTNL2 ARHGEF12 SERPINA2 RBP1 FOLR2 THY1 TGFA LRBA EBF1 GLS2 USF2 FPGS IL10 ADA SACS PDSS1
IL12B SHMT1 TRPC1 BTC SOCS2 CSN2 JAG2 TK1 NUCLEOLIN CASK ACKR5 FRZB MGAT4C FOLR1 ANO1 FSCN1 BCAR1 CXCL13 HSPA9 LSP1 LIG4 LMNB1 BCL2A1 YES1 CLEC3A
CLEC2B CAT NMU CD3E NR3C2 TRIAP1 ABL1 MCM2 GRAP2 MIR22 GGT1 PREB SLC35B4 CLEC10A EPHA1 ITK CR1 IFNB1 FYN TYRO3 CDKN2D GSTA3 FRS2 GSTA2 CDK4
GSTA4 S100A11 MAGEC1 EIF2S1 GRB7 MBL2 GSTA1 PRDM2 CD274 CD177 NFKBIB

Set: lymphatic system cancer
An immune system cancer that is located_in the lymphatic system and is characterized by uncontrolled cellular proliferation of lymphoid tissue. (Human Disease Ontology, DOID_0060073)
